Pathway: NAD phosphorylation and dephosphorylation
Species: Mus musculus
Database: MouseCyc, ConsensusPathDB

Genes (8):
- Acp3 (acid phosphatase 3)
- Pxylp1 (2-phosphoxylose phosphatase 1)
- Acp2 (acid phosphatase 2, lysosomal)
- Acp1 (acid phosphatase 1, soluble)
- Acp7 (acid phosphatase 7, tartrate resistant)
- Acp5 (acid phosphatase 5, tartrate resistant)
- Acp6 (acid phosphatase 6, lysophosphatidic)
- Nadk (NAD kinase)
